GOMF_LAMININ_1_BINDING
Homo sapiens, MSigDB 2026.2.Hs, GO molecular function

laminin-1 binding

Exact source: GO:0043237

Members (6):
- SHH (sonic hedgehog signaling molecule)
- DAG1 (dystroglycan 1)
- LACRT (lacritin)
- PXDN (peroxidasin)
- NID1 (nidogen 1)
- SLIT2 (slit guidance ligand 2)
